# pontocerebellar hypoplasia type 2A

Organism: Homo sapiens
Source: Alliance of Genome Resources disease annotations
Evidence codes: IAGP association of genotype and phenotype

A severe pontocerebellar hypoplasia that is characterized by progressive microcephaly, chorea, epilepsy and hyperreflexia, has material basis in autosomal recessive inheritance of mutation in the TSEN54 gene.

Associated genes (1):
- TSEN54 (tRNA splicing endonuclease subunit 54): implicated, IAGP

Identifier: DOID:0060267
Synonyms: PCH2A; pontocerebellar hypoplasia with progressive cerebral atrophy; Volendam neurodegenerative disease
Parent terms: is a autosomal recessive disease; is a pontocerebellar hypoplasia type 2
